ZNF404 (zinc finger protein 404)
Homo sapiens, ChEA3, ARCHS4 co-expression library

Content: the 300 genes whose expression follows the factor's most closely across public RNA-seq samples

Co-expressed genes (300):
WSB1, TTC3, TUBA1A, MLLT11, SSBP2, PFN2, MARCKS, GAD1, MARCHF6, GSTA4, FAM171B, SOX11, MORF4L1, RO60, NREP, APC, ATAT1, STMN1, KATNBL1, SLC7A15P, SORCS3, FTH1P14, FOXG1, UPF1, ARRDC3,
ZNF286B, ZRSR2P1, CCDC90B, BEND6, MSMO1, CELF2, MAGED1, TMEM35A, ZC2HC1A, GPRASP2, WNK3, DNM2, LRRC49, DPYSL2, ST8SIA2, KIFAP3, SMARCAD1, SZRD1, REEP1, U2AF2, PCDHB2, ATXN7L3, PGAP1, RUFY3, FXYD6,
MTATP6P25, ZNF426, DPY19L2P1, HNRNPL, NXPH1, MAGED4B, DZIP3, MPPED2, SRP9, TUBB2B, RTN1, UBE2V2, BNIP3, RUFY2, NOP9, CALM2, FZD3, SUPT6H, PPP6R1, FNBP1L, EIF4G1, BLTP2, NFIA, CRMP1, EIF1B,
ZNF260, INPPL1, ZNF250, MOGS, SKP1, HDGF, ZNF708, PIKFYVE, ISY1-RAB43, SLC16A14, SCHIP1, APH1A, NACC1, MINK1, WDR1, MAP1B, MAGEL2, KBTBD6, CRB1, PON2, FEZ1, GDAP1, RAB35, SPAG16, SOX4,
RAB1B, TLN1, PHYHIPL, ZNF84, MAP3K13, MTA2, CXADR, PRRC2A, WDR19, FAM110B, MAPK10, PBX2, COPS8, GANAB, CFL1P1, HNRNPUL1, GET1, RCN2, EPM2AIP1, ATL1, TCF4, PDE1A, BLCAP, IGDCC4, YWHAQ,
MYH9, SNTG1, GNG2, PRPF19, NOVA1, FAM13C, UBE2E3, FER, FBRS, SF1, FLII, AKT1, USP11, DAAM1, CNOT7, LRRC40, ANKRD46, FUT9, ANXA11, SCN3B, EFCAB7, GPM6B, CLASP2, BEX4, UCHL1,
PRKCSH, RAD23B, CDO1, HNRNPUL2-BSCL2, GRIA4, GLYR1, BEX1, BSCL2, RYR3, MAP2, BTF3L4, BAG6, RAB5C, TUBB2A, CIBAR1, ZNF25, PAK5, SNCAIP, RSPRY1, SLC35F1, ELF4, MORN4, ACIN1, PCNX3, KIAA0408,
FAM234B, ETNK1, TMEM14A, CSNK1G2, ZBTB7B, RAPGEF1, MSN, LRRC59, ZNF883, SRGAP2B, CLUH, WDR47, LRRC7, TIA1, ATP1A1, NHSL1, MAGEH1, ACVR2A, TAOK2, DAZAP1, ZDHHC15, ARHGDIA, SMARCD2, TRIM28, GRIA1,
ATP1B2, ZDHHC5, NELFB, TERF2IP, UBE2Q2P2, SDF4, ZNF677, CDH2, NUCB1, KLHL7, EHBP1L1, MORF4L2, GRM7, DIAPH1, ZNF626, OR9I3P, SBNO2, PAPSS1, CSMD3, ADGRB3, LNPK, EEF2, NAP1L3, PDS5B, MSRB1P1,
REXO1, ZNF254, MYO9B, CHMP4B, ERF, SUGT1, GNG3, NPAS3, SGCB, PTPRZ1, TAGLN3, NFE2L1, ARHGEF2, PJA1, FKBP3, RAD52, PARP2, GABRA2, SANBR, SEPTIN9, KCNV1, ZNF585A, PSPHP1, TMEM259, TRIM25,
MGAT4B, GATAD2A, KHNYN, IFT81, ANAPC13, CAPNS1, RPGRIP1L, TBL1XR1, MAGED2, UBTF, ZNF829, ZNF566, ST8SIA1, SH3BP5L, MTCO3P41, TM2D3, HLTF, HSF2, IQGAP1, SRSF12, PNMA8A, SRSF6, MARK2, RANBP17, CHPF2,
STAT6, HDAC1, KDM5C, OGFR, CARM1, SYT14, DCAF15, GNB2, IPPKP1, ZNF28, TRAF7, NRXN3, GNB1, PPP1R9B, MAPKAPK2, SART1, NKAIN3, PACSIN2, WASF1, INTS1, N4BP2, TRO, PIEZO1, HIRA, LAMP1
